Organism: Caenorhabditis elegans
Source: WormEnrichr library Coexpression Predicted GO Biological Process 2018
Set type: genes predicted for the term from their co-expression with genes already linked to it

Genes (163):
tra-2, let-526, mel-28, rrf-3, sys-1, spt-5, mtm-3, aap-1, ani-1, ama-1, lin-59, let-765, pqn-80, spk-1, thoc-2, ebax-1, pola-1, lat-1, sup-17, bmk-1, cam-1, vab-1, mtk-1, tam-1, rha-1,
pkn-1, ogt-1, hecd-1, sax-3, ztf-8, kin-18, atl-1, ced-5, vps-11, M04F3.5, npp-14, npp-7, tbck-1, tbc-11, daf-2, cdh-4, daf-15, hcp-1, mig-13, depd-5, gcn-2, rbr-2, dog-1, apc-17, chd-3,
npp-6, him-1, pqe-1, epc-1, apc-1, cdc-14, unc-84, mafr-1, spc-1, sin-3, csk-1, mes-3, noca-1, sup-37, phka-1, panl-3, zyg-9, daf-1, glit-1, afd-1, pig-1, let-711, trr-1, rgr-1, let-502,
vps-50, dpy-26, let-363, lgl-1, dcr-1, wnk-1, rin-1, jmjd-1.2, sur-2, lin-36, ced-9, par-3, hmr-1, spat-3, scc-1, mes-4, atm-1, spdl-1, cbp-1, scc-3, npp-21, sax-2, vps-15, gex-3, hmp-1,
src-1, unc-40, emb-30, dpy-27, ced-11, kin-4, mel-11, sax-7, apr-1, dnc-1, cmtr-1, mrck-1, unc-71, icp-1, ten-1, emb-5, zfp-1, ubr-5, vps-16, coh-1, smgl-2, tbc-9, smg-3, egl-27, pbrm-1,
met-2, isw-1, hmg-1.2, npp-10, top-2, npp-3, ain-2, snrp-200, tim-1, hmp-2, tol-1, lsy-12, nurf-1, clr-1, phkb-1, prp-8, gex-2, mep-1, cdc-25.2, ssl-1, set-16, pole-1, hcp-6, lin-13, sftb-1,
nfi-1, epg-7, fcd-2, xpo-1, nmy-2, let-418, lex-1, spr-5, capg-1, sdc-3, polq-1, smc-4, clk-2

Set: regulation of receptor-mediated endocytosis (GO:0048259)
